# TANSHINONE IIA

Organism: Homo sapiens
Source: DGIdb

Targets (13):
- ALDH1A1 (aldehyde dehydrogenase 1 family member A1): DTC
- APAF1 (apoptotic peptidase activating factor 1): DTC
- AR (androgen receptor): DTC
- BAZ2B (bromodomain adjacent to zinc finger domain 2B): DTC
- EHMT2 (euchromatic histone lysine methyltransferase 2): DTC
- HPGD (15-hydroxyprostaglandin dehydrogenase): DTC
- HSD17B10 (hydroxysteroid 17-beta dehydrogenase 10): DTC
- KAT2A (lysine acetyltransferase 2A): DTC
- KDM4A (lysine demethylase 4A): DTC
- MAPT (microtubule associated protein tau): DTC
- POLB (DNA polymerase beta): DTC
- POLH (DNA polymerase eta): DTC
- VDR (vitamin D receptor): DTC
